ERGIC2
Homo sapiens, Enrichr library BioPlex 2017

Set type: proteins that physically interact with the named protein or belong to its complex
Resource: http://bioplex.hms.harvard.edu/

Genes (16):
TM2D2, SLC39A8, ZFPL1, ST6GAL1, SLC22A6, ERGIC3, VAC14, LPAR1, ENPP7, COPG1, MAP3K6, YIPF3, CHRND, SPPL2B, SIL1, HSD17B2
